Homocysteinemia
Homo sapiens, Enrichr library Rare Diseases AutoRIF Gene Lists

Set type: genes associated with a disease
Resource: https://amp.pharm.mssm.edu/geneshot/

Genes (161):
CA2, CBLC, RELA, MMACHC, NMS, POR, MTHFD1, GFAP, LDLR, PRDX2, DBP, BMPR2, DNMT3A, HSPD1, FBN1, BHMT, TNF, BNIP3, PGC, SLC6A3, CRP, CCL2, CD40, SP1, BHMT2,
ASL, PML, ANG, MIP, PAH, MMAB, CBL, FBP1, CFD, TRPM2, CTNS, DNMT1, DLD, IL6, CBS, UBC, DRD2, SLC19A2, CCL4, RASSF1, MAL, BMP15, LOXL1, JAK2, CCS,
ASPA, ALB, PRMT1, GRP, DNMT3B, SNCA, FBN2, TG, PER2, SRI, LDHD, APLN, MOK, ALOX5, HCFC1, EPO, NDUFS8, TFAM, PRNP, BAD, HP, NFKBIA, SRC, KY, CCND1,
MMUT, PALM, AHCY, BRCA1, ICAM1, APC, TF, VEGFA, CST3, NOS3, DHFR, VIP, SCT, MAT1A, SUCLG1, MTR, VWF, APP, CACNA1A, TUBGCP2, C3, KIT, TRPV1, HERPUD1, FPGS,
LTA, TANK, PTS, CAMK2A, COL18A1, CASP3, GAA, AGA, TYR, VIT, ATF2, PRKN, NOX4, PPARGC1A, COMT, CTH, FYN, FTO, C2, PON1, ATF3, BLMH, ENO1, ACE, RAC1,
TERT, HOMER1, GAL, FSHR, ACY1, HBA1, GPX1, MPI, ERG, BDNF, ADRB2, MMAA, PDHB, BAX, SUCLA2, TCF3, RFC1, MTRR, SLC19A1, TRPV3, APOE, ABCG2, REN, APOA1, IL10,
EGFR, MALL, APOB, SP3, RHO, CAD, MTHFR, CAST, ACR, CA3, TTPA
